Relations of Homo sapiens PIAS4 in MSigDB transcription factor motif sets, through Pathway Commons

PIAS4 has its expression controlled by ARNT; E4F1; MYC; NRF1; PAX3; SREBF1.